autosomal recessive nonsyndromic deafness 24
Homo sapiens, Alliance of Genome Resources disease annotations

An autosomal recessive nonsyndromic deafness that is characterized by prelingual onset with severe to profound, stable hearing loss and has material basis in mutation in the RDX gene on chromosome 11q22.

Identifier: DOID:0110482
Synonyms: autosomal recessive deafness 24; AUTOSOMAL RECESSIVE NONSYNDROMIC HEARING LOSS 24; DFNB24; RDX-RELATED CONDITION
Parent terms: is a autosomal recessive nonsyndromic deafness
Evidence codes: IAGP association of genotype and phenotype

Associated genes (1):
- RDX (radixin): implicated, IAGP
